Organism: Homo sapiens
Source: Enrichr library PheWeb 2019
Set type: genes mapped to variants associated with a trait
Resource: http://pheweb.sph.umich.edu/

Genes (25):
- OPCML (opioid binding protein/cell adhesion molecule like)
- MRGPRF (MAS related GPR family member F)
- BPNT1 (3'(2'), 5'-bisphosphate nucleotidase 1)
- LINC01600 (long independently transcribed non-coding RNA 1600)
- SUGCT (succinyl-CoA:glutarate-CoA transferase)
- SLC9A9 (solute carrier family 9 member A9)
- NXPH1 (neurexophilin 1)
- TMEM259 (transmembrane protein 259)
- MEGF10 (multiple EGF like domains 10)
- CCDC81 (coiled-coil domain containing 81)
- LMNB1 (lamin B1)
- C17orf67 (chromosome 17 open reading frame 67)
- PACRG (parkin coregulated)
- TPCN2 (two pore segment channel 2)
- DIRAS2 (DIRAS family GTPase 2)
- NR3C1 (nuclear receptor subfamily 3 group C member 1)
- PGR (progesterone receptor)
- RAB3GAP2 (RAB3 GTPase activating non-catalytic protein subunit 2)
- WDFY3 (WD repeat and FYVE domain containing 3)
- IRX4 (iroquois homeobox 4)
- ME3 (malic enzyme 3)
- EGLN3 (egl-9 family hypoxia inducible factor 3)
- CPXM2 (carboxypeptidase X, M14 family member 2)
- CDH13 (cadherin 13)
- DLGAP3 (DLG associated protein 3)

Set: Methicillin resistant Staphylococcus aureus
